# Dasatinib

Organism: Homo sapiens
Source: DSigDB
Evidence: Therapeutic Target Database

Multitarget (5):
- ABL1 (ABL proto-oncogene 1, non-receptor tyrosine kinase)
- ABL2 (ABL proto-oncogene 2, non-receptor tyrosine kinase)
- FYN (FYN proto-oncogene, Src family tyrosine kinase)
- LCK (LCK proto-oncogene, Src family tyrosine kinase)
- SRC (SRC proto-oncogene, non-receptor tyrosine kinase)

Inhibitor (5):
- ABL1 (ABL proto-oncogene 1, non-receptor tyrosine kinase)
- ABL2 (ABL proto-oncogene 2, non-receptor tyrosine kinase)
- FYN (FYN proto-oncogene, Src family tyrosine kinase)
- LCK (LCK proto-oncogene, Src family tyrosine kinase)
- SRC (SRC proto-oncogene, non-receptor tyrosine kinase)

Drug s (5):
ABL1, ABL2, FYN, LCK, SRC
